Organism: Homo sapiens
Source: Harmonizome dataset DISEASES Text-mining Gene-Disease Association Evidence Scores
Set type: disease
Association: gene-disease associations from automated text-mining of biomedical literature
Measurement: association by text-mining

Genes (96):
- HSPD1 (heat shock protein family D (Hsp60) member 1)
- SPMIP8 (sperm microtubule inner protein 8)
- S100A7 (S100 calcium binding protein A7)
- GOLGA5 (golgin A5)
- IER2 (immediate early response 2)
- CD79A (CD79a molecule)
- RAB6A (RAB6A, member RAS oncogene family)
- CXCL5 (C-X-C motif chemokine ligand 5)
- QRSL1 (glutaminyl-tRNA amidotransferase subunit QRSL1)
- WARS1 (tryptophanyl-tRNA synthetase 1)
- SFMBT1 (Scm like with four mbt domains 1)
- DERA (deoxyribose-phosphate aldolase)
- DNAJC15 (DnaJ heat shock protein family (Hsp40) member C15)
- LYVE1 (lymphatic vessel endothelial hyaluronan receptor 1)
- GYG1 (glycogenin 1)
- ALLC (allantoicase)
- OVGP1 (oviductal glycoprotein 1)
- GPR148 (G protein-coupled receptor 148)
- DSTN (destrin, actin depolymerizing factor)
- SIAE (sialic acid acetylesterase)
- RAB11A (RAB11A, member RAS oncogene family)
- CDIPT (CDP-diacylglycerol--inositol 3-phosphatidyltransferase)
- WASH7P (WASP family homolog 7, pseudogene)
- WASHC1 (WASH complex subunit 1)
- CPN1 (carboxypeptidase N subunit 1)
- WASH6P (WASP family homolog 6, pseudogene)
- CEP104 (centrosomal protein 104)
- OAZ1 (ornithine decarboxylase antizyme 1)
- TAS1R1 (taste 1 receptor member 1)
- MMP9 (matrix metallopeptidase 9)
- IL1B (interleukin 1 beta)
- RFX5 (regulatory factor X5)
- MMP12 (matrix metallopeptidase 12)
- MCHR1 (melanin concentrating hormone receptor 1)
- GLS2 (glutaminase 2)
- IL13RA2 (interleukin 13 receptor subunit alpha 2)
- LYZ (lysozyme)
- WDFY2 (WD repeat and FYVE domain containing 2)
- HAS3 (hyaluronan synthase 3)
- PLCH2 (phospholipase C eta 2)
- ESCO2 (establishment of sister chromatid cohesion N-acetyltransferase 2)
- HES2 (hes family bHLH transcription factor 2)
- OXT (oxytocin/neurophysin I prepropeptide)
- CCN2 (cellular communication network factor 2)
- TNF (tumor necrosis factor)
- OR10A4 (olfactory receptor family 10 subfamily A member 4)
- TNFRSF25 (TNF receptor superfamily member 25)
- SPSB1 (splA/ryanodine receptor domain and SOCS box containing 1)
- ANXA4 (annexin A4)
- KLHL27 (kelch like family member 27)
- KIR2DL3 (killer cell immunoglobulin like receptor, two Ig domains and long cytoplasmic tail 3)
- CRK (CRK proto-oncogene, adaptor protein)
- DHX9 (DExH-box helicase 9)
- SHMT1 (serine hydroxymethyltransferase 1)
- TFG (trafficking from ER to golgi regulator)
- APOLD1 (apolipoprotein L domain containing 1)
- CXCL9 (C-X-C motif chemokine ligand 9)
- KCNAB2 (potassium voltage-gated channel subfamily A regulatory beta subunit 2)
- MMP1 (matrix metallopeptidase 1)
- KLRD1 (killer cell lectin like receptor D1)
- IL1A (interleukin 1 alpha)
- PKN1 (protein kinase N1)
- ADD1 (adducin 1)
- NOS2 (nitric oxide synthase 2)
- NOD1 (nucleotide binding oligomerization domain containing 1)
- FOSL1 (FOS like 1, AP-1 transcription factor subunit)
- CCL18 (C-C motif chemokine ligand 18)
- MMP7 (matrix metallopeptidase 7)
- PHB1 (prohibitin 1)
- ENG (endoglin)
- HLA-A (major histocompatibility complex, class I, A)
- FABP4 (fatty acid binding protein 4)
- CD4 (CD4 molecule)
- HSF4 (heat shock transcription factor 4)
- PER3 (period circadian regulator 3)
- CENPV (centromere protein V)
- CCNE1 (cyclin E1)
- LPO (lactoperoxidase)
- TLR1 (toll like receptor 1)
- TES (testin LIM domain protein)
- NDUFS4 (NADH:ubiquinone oxidoreductase subunit S4)
- GPANK1 (G-patch domain and ankyrin repeats 1)
- OR4F29 (olfactory receptor family 4 subfamily F member 29)
- HLA-E (major histocompatibility complex, class I, E)
- NDUFS7 (NADH:ubiquinone oxidoreductase core subunit S7)
- ANPEP (alanyl aminopeptidase, membrane)
- HSPG2 (heparan sulfate proteoglycan 2)
- EPX (eosinophil peroxidase)
- CXCL10 (C-X-C motif chemokine ligand 10)
- CCL11 (C-C motif chemokine ligand 11)
- TLR2 (toll like receptor 2)
- SPARC (secreted protein acidic and cysteine rich)
- LAMP1 (lysosome associated membrane protein 1)
- MGAM (maltase-glucoamylase)
- IRF6 (interferon regulatory factor 6)
- HSPA4 (heat shock protein family A (Hsp70) member 4)

Gene list: trachoma
A commensal bacterial infectious disease that results_in infection located_in eye, has_material_basis_in Chlamydia trachomatis (A, B, Ba and C serovars), which is transmitted_by contact with eye discharge from the infected person and transmitted_by congenital method. The infection causes eyelid to turn inward which makes eyelashes to scratch the cornea. (Human Disease Ontology, DOID_11265)
